Gene list: substrate-specific channel activity (GO:0022838)
Species: Danio rerio
Database: FishEnrichr library GO Molecular Function 2018
Set type: genes annotated to a Gene Ontology molecular function

Genes (21):
aqp11 aqp12 aqp1a aqp8a.1 aqp8b cnga2a kcnh6a mipa si:ch73-193i2 si:dkey-15b23 tmc1 tmc2a tmc2b tmc4 tmc5 tmc6b tmc8 tpte trpv1 trpv4 trpv6
